Organism: Homo sapiens
Source: Harmonizome dataset DisGeNET Gene-Disease Associations
Set type: disease
Association: gene-disease associations curated from genetic association studies
Measurement: genetic association by data aggregation from genome-wide association and other genetic association studies

Genes (17):
- BRD2 (bromodomain containing 2)
- VCX3A (variable charge X-linked 3A)
- ANOS1 (anosmin 1)
- IDS (iduronate 2-sulfatase)
- DMD (dystrophin)
- SHBG (sex hormone binding globulin)
- FMR1 (fragile X messenger ribonucleoprotein 1)
- VCX (variable charge X-linked)
- VCX3B (variable charge X-linked 3B)
- TGM1 (transglutaminase 1)
- PSD (pleckstrin and Sec7 domain containing)
- PUDP (pseudouridine 5'-phosphatase)
- BEST1 (bestrophin 1)
- STS (steroid sulfatase)
- FLG (filaggrin)
- DHCR7 (7-dehydrocholesterol reductase)
- SUMF1 (sulfatase modifying factor 1)

Gene list: Placental Steroid Sulfatase Deficiency
Link: https://www.disgenet.org/browser/0/1/0/C2720163
